Organism: Caenorhabditis elegans
Source: WormEnrichr library GO Biological Process GeneRIF Predicted zscore
Set type: genes predicted for the term from their co-expression with genes already linked to it

Genes (200):
abts-3, acy-1, acy-2, aex-3, apt-9, arcp-1, atgp-1, avr-14, B0198.3, bam-2, bug-1, C03H5.6, C29H12.6, C35E7.4, cab-1, cah-6, camt-1, ccb-1, cdka-1, cest-19, cfi-1, cha-1, che-12, ckr-2, clh-2,
clip-1, cmk-1, cpna-5, ctbp-1, cutl-26, daf-19, daf-5, dep-1, dgk-1, dgk-3, dgk-5, DH11.5, dmsr-8, dop-5, dyc-1, dyn-1, egl-19, egl-2, egl-30, egl-8, exc-7, exp-2, F07A5.4, F10E7.9, F21D12.3,
F26F12.3, F28E10.1, F32B5.7, F33G12.6, F54E4.3, F54G2.1, F57C7.4, fmil-1, frm-3, frm-8, gar-2, gbb-1, gbb-2, gfrl-1, glc-3, glr-5, gpa-7, gpb-1, gpcp-1, gpr-158, H01G02.3, H10E21.5, H11E01.3, hda-4, hif-1,
hlh-30, ida-1, ilcr-1, inx-1, jip-1, jnk-1, jph-1, K05F1.6, K09F5.6, kcnl-1, kcnl-3, kin-1, kin-2, kin-29, lad-2, ldb-1, lev-10, lgc-39, lge-1, lim-9, lin-14, lin-59, M03C11.1, madd-2, madd-4,
mapk-15, marc-5, max-1, mfsd-6, mig-39, miz-1, mpz-1, nca-2, ncx-4, nep-11, nep-21, nep-26, nhr-1, nlr-1, nrsn-1, nrx-1, nssp-70, olrn-1, pde-1, pde-4, pdfr-1, pghm-1, pitp-1, plc-1, pll-1,
plx-2, ptl-1, ptp-1, ptp-3, ptr-5, qui-1, rab-3, rbf-1, rga-6, rgs-6, rhgf-1, rimb-1, rpy-1, sad-1, seb-3, sem-4, shl-1, sipa-1, slo-1, sma-9, snt-4, sol-1, syd-1, syg-1, T12A7.2,
T13H5.1, T28D6.4, T28D6.5, tag-180, tbc-16, tmc-1, tpa-1, trk-1, trp-2, twk-2, tyra-3, ubc-17, unc-1, unc-10, unc-103, unc-104, unc-13, unc-14, unc-16, unc-18, unc-2, unc-36, unc-41, unc-43, unc-44,
unc-53, unc-7, unc-70, unc-73, unc-77, unc-79, unc-80, unc-86, unc-9, vab-3, W03G11.4, W05H12.1, W06H8.6, Y43F8C.3, Y54G2A.26, Y64G10A.7, Y73F8A.5, Y97E10AR.1, Y9C2UA.1, zag-1, ZC581.9, zfh-2, zfp-1, ZK265.7, ZK287.1

Gene list: regulation of chemotaxis (GO:0050920)
